# mitochondrial outer membrane translocase complex assembly

Organism: Rattus norvegicus
Source: Gene Ontology annotations
Aspect: biological process
Evidence codes: IBA biological aspect of ancestor

The aggregation, arrangement and bonding together of a set of components to form a mitochondrial outer membrane translocase complex.

Genes annotated directly (1):
- Mtx1 (Metaxin 1): involved in, IBA

Identifier: GO:0070096
Synonyms: mitochondrion outer membrane translocase complex assembly; TOM complex assembly
Parent terms: is a protein-containing complex assembly; part of outer mitochondrial membrane organization
